# oxidoreductase activity, acting on single donors with incorporation of molecular oxygen, incorporation of two atoms of oxygen

Organism: Homo sapiens
Source: Harmonizome dataset GO Molecular Function Annotations
Set type: molecular function
Association: gene-molecular function associations from curated gene annotations
Measurement: association by literature curation

Catalysis of an oxidation-reduction (redox) reaction in which hydrogen or electrons are transferred from one donor, and two oxygen atoms is incorporated into a donor. (Gene Ontology, GO_0016702)

Genes (25):
ADI1, ADO, ALOX12, ALOX12B, ALOX15, ALOX15B, ALOX5, ALOXE3, BCO1, BCO2, CDO1, ETHE1, HAAO, HGD, HPD, HPDL, IDO1, IDO2, P4HA1, P4HA2, P4HA3, PIR, PTGS2, TDO2, TMLHE

Link: http://amigo.geneontology.org/amigo/term/GO:0016702
